NR2F2 (nuclear receptor subfamily 2 group F member 2)
Homo sapiens, ChEA3 tissue library, heart

Content: genes co-expressed with the factor in samples of this tissue

Co-expressed genes (300):
AP3S1, MTMR11, GRAMD1C, ZMAT3, NCK1, CYRIA, ANXA4, ACTR2, RHOJ, NUCB2, ELK3, GNAQ, CCNG2, RAB5C, LPCAT2, TM2D2, GNAI2, UACA, CABLES1, HGSNAT, APP, GGNBP2, ZBTB7A, TPP1, CDC50A,
CHST15, ERP44, SMIM15, ALDH1A1, TNFRSF10C, NMI, RAB13, DYNC1LI2, YWHAB, TRIM38, TMEM14A, CHMP3, DYNC1I2, PPP3CA, CAMK2N1, SKAP2, TRIM34, WIPF2, FBXO4, MTDH, SMIM14, PLK2, EDN1, L3MBTL3, CD9,
TMCC3, CPPED1, RAB1A, SSR1, GOLPH3L, PRCP, PRSS23, LEPROT, SWAP70, NMT2, APOBEC3C, AIDA, TBC1D9, FLRT2, KLHL20, CARD16, ADGRL4, VAMP3, SYF2, FAM43A, TGOLN2, SLC66A3, IL10RB, ATP1B3, AKT3,
MNS1, CCNY, RBM43, FEZ2, TMCO1, FAM169BP, GALNT1, ADTRP, ERMARD, TLR4, CAV1, TCEAL3, RNF145, ERAP2, LATS2, GNL1, TACSTD2, PSMD5, LDB2, NECAP2, MMP10, TBX19, RHEBP2, ARHGAP29, F2R,
ANXA2P2, MYL12B, ARID4A, MAP2, BMP6, MSANTD3, SMURF2, EIF3J, SPDYE17, SEC63, SNX9, PLS3, PGRMC2, ITM2B, DCTD, SCD5, SPART, CCDC191, TIGAR, PIGK, SPATS2L, LAMP1, CUZD1, HEXB, RALA,
KDSR, ERCC5, TM9SF3, NCBP2, RER1, EI24, EPB41L2, MARCHF5, TAOK3, CHD3, CEP15, ERP27, TM9SF2, IRAK4, SULT1E1, NMRK1, ATG12, CCDC174, CTSO, FRG1CP, APBB2, MEAF6, AGA, MAML2, CKLF,
WWTR1, MRFAP1L1, ABHD14B, MESD, WNT2B, DYNC1I2P1, RP11-529F4.1, VAMP7, MARCKS, RAB22A, GTF2H5, ZC3H15, PRRG1, FKBP7, CCDC170, PWP1, CCDC25, NRG1, ZNHIT6, TFEC, FAM3C, CTSA, MSN, HEBP1, CD63,
PLAGL1, BZW1, IQCK, CNIH1, ARID4B, ARPC3, NTN4, ACTR3, CCZ1, FLI1, HOXB13, ART4, ZC3H7A, KCNK6, IGFBP4, EEF1AKMT1, JRKL, ARF6, NUDT9, AC009487.6, LAPTM4A, MED10, JHY, COMT, GLTP,
PIEZO2, SLC35A1, PARD3B, FRG1BP, HHIP, KLHL5, RP11-20O24.4, PIPSL, VPS26A, PDCL, PIGM, MIMS2, AC015688.3, UBLCP1, GINM1, ACTN4, HNRNPCP1, RPL12P42, TRAPPC3, MYOF, LYARP1, EFCAB14, IFI16, EHD2, PPP2R5E,
REXO2, SUMO3, SPCS2, RPP40, UFM1, IFNAR1, BACE2, RAB3GAP1, SCARB2, SPTLC2, ARHGAP20, DNASE1L3, SLFN12, CREBL2, SEPTIN4, LMAN1, DYNLT3, TM6SF1, GPRC5A, CAPN2, CAPZA1, CCDC71L, RPS3AP5, SEC14L1, MCUB,
RABIF, CNRIP1, CD59, GNG12, RAC2, VPS4B, TMEM79, ZCRB1, MCTS1, DNAJC8, ERLEC1, TLK1, PTPN1, ASAP2, CPNE2, MSL3, SHFL, PRR15, DLGAP4, FREM3, DENND10, CDC40, CDC42, CENPBD2P, OSTF1,
SLC35B3, TBPL1, ALG5, RAB30, FTH1P3, RGS7BP, RPL26P19, ZDHHC6, CTD-2192J16.15, EMC7, MFSD1, FBXO11, TMEM243, RPS27L, STT3A, UBP1, TNFSF18, CCDC28A, ZDHHC14, ZBED11, ATP6AP2, LYPD1, RNF135, SULF2, POLD4
